Organism: Homo sapiens
Source: Harmonizome dataset DepMap CRISPR Gene Dependency
Set type: cell line
Association: gene-cell line associations by sensitivity of cell line to gene knockdown
Measurement: relative cell proliferation

Genes (344):
TIMM10B, DCUN1D2, LSS, NSDHL, DAAM1, SIGLEC5, ZNF76, CAMK1G, SC5D, UPF3A, TJP1, C1QC, TGFBR3, SNX17, RAD54L, CDH1, ETS1, MSMO1, PTPRK, GALNT2, TGFBR2, SQLE, KLK7, HDAC7, EPS8L2,
NCSTN, NUMB, ZNF396, LRRC31, SEPTIN9, TFCP2, SLPI, ACAT2, SRC, ZSCAN32, TGFBR1, RBL1, USP38, F11R, NUDT3, ITGA3, GNAS, DOCK5, PSENEN, OR9K2, MAP2K1, DDO, WDR53, SPDEF, ARHGAP5,
ZNF641, OR10G2, AFDN, IRF6, CMTR2, CDC42EP3, SEPTIN2, BICD2, TMEM255B, PDS5B, TPM3, UBALD1, BTBD3, ERMAP, PCDH1, TNKS, SPIRE2, CORO2A, CHRM3, OR2T8, AGTPBP1, LIN37, ZNF251, DGKQ, BRAF,
TUT7, SECISBP2, OCM2, SREBF2, SIVA1, BTG2, FBXO22, IMPG1, CD151, ADSS1, FDFT1, PAN2, OR13C4, DDRGK1, EXOC7, HSD17B7, PRR5, RFFL, HDGFL2, ITGA6, SLC25A37, ZFAND6, TEX29, GRK2, VIPR2,
ELN, NT5C3B, TIAL1, C12orf43, SCOC, ZNF613, ZNF674, PARD6B, ABI1, RSU1, PIAS1, NTN5, THAP12, JDP2, SENP2, GPIHBP1, TAX1BP3, CHAMP1, FAM222A, SEPTIN11, CAMSAP2, ZNF551, SIAH3, SNAI2, POTED,
KSR2, GPRIN3, MT1H, TDP1, ZC3H10, UBE2T, GPR6, UTS2, MAPK1, VPS26C, BRK1, SLC16A14, POLN, ACAP2, TAT, RAPGEF3, ARMC12, OCSTAMP, JAM3, BRD1, TSC22D3, OR8H2, ZNF169, ZNF155, VCPIP1,
SEPHS1, KLHL10, ITGB4, LALBA, STK16, MYL12A, ZGPAT, ZSCAN1, CATSPERQ, FOXM1, FCHO2, PDE1B, PM20D1, SMAP2, GTPBP3, OR10G3, CBLL1, ITGB1, KLK14, GPR160, SPACA7, SAMD9, KRT19, NDST4, CLNK,
MOB1B, RBMS2, ACTR5, CDC25A, OR13F1, TNRC18, CHST8, PTP4A3, ZNF644, NEFM, PPP2R5C, POLE4, RENBP, HRCT1, USP54, MAP2K7, KHSRP, MAGEF1, ZFAT, WDFY3, ARNT, MMP15, SP7, UBN1, AKT1,
DDX31, BRAP, ZNF619, LPA, CCNB1IP1, DIO3, UGT2B17, SMPD4, CHSY1, ACTR1B, AKAP9, WBP1L, FUT2, CLEC4M, AP4M1, FOXK1, NONO, ZNF701, ELAVL1, FAM193B, UFSP2, SMR3A, UNC13C, AGBL4, CWC27,
OR9A2, DLG5, TSSK2, CREB1, RAPGEF1, ARHGEF35, KIF22, OR1K1, OR2A14, SLC26A4, MYL6, EFNB3, GIMAP6, ZNF141, OR4A5, PSME3, H2AC1, STAU1, ILRUN, RNF217, ZNF615, THEM4, CFAP144, ARAP1, PIWIL4,
SMPD3, FUT7, VPS35L, NAT8, TNNT2, TEAD1, DBNDD1, RBM18, FETUB, TIPE2, CLPSL1, EMP1, ATAD5, RIMBP3, CTNNA1, AIPL1, SNRPA, SEPTIN14, SLC36A2, TRIM11, LRRFIP2, GPT2, FANCI, TAS1R2, PRPH,
FAM204A, DNAJB6, DUSP4, SAFB, ITPR3, NRDC, CLPTM1, CXCL1, C19orf67, ENDOU, CNOT7, RREB1, PIP, ZFP36L1, SLC7A1, MSL1, SUMO3, TCEA3, TIFAB, UGT2B11, TMSB4X, AQP5, OMA1, CEP19, NANOS3,
SURF2, SIGLEC9, FUBP1, TFR2, DIAPH3, TP53BP2, OSBPL2, UBE2Q1, C1D, CPQ, CHCHD5, PAN3, SMOX, CCDC159, TET2, STAC2, CCR9, ACR, CALN1, SLC2A4RG, SYT14, DEFB116, CD1C, BLTP3A, UBLCP1,
RND1, MED16, APH1A, CNOT2, PEX1, FHOD3, ZZZ3, CD1A, SLC25A1, TAF9, SOX9, VN1R4, PATJ, ILK, CDC42EP4, HK2, POLE3, ASF1A, OGFOD1

Set: ICC8
Intrahepatic Cholangiocarcinoma cell line (Cancer Dependency Map)
Link: https://depmap.org/portal/cell_line/ACH-001848
